# cohesin complex

Organism: Homo sapiens
Source: Harmonizome dataset GO Cellular Component Annotations 2015
Set type: cellular component

A protein complex that is required for sister chromatid cohesion in eukaryotes. The cohesin complex forms a molecular ring complex, and is composed of structural maintenance of chromosomes (SMC) and kleisin proteins. For example, in yeast, the complex is composed of the SMC proteins Smc1p and Smc3p, and the kleisin protein Scc1p. In vertebrates, the complex is composed of the SMC1 (SMC1A or SMC1B) and SMC3 heterodimer attached via their hinge domains to a kleisin (RAD21, REC8 or RAD21L) which links them, and one STAG protein (STAG1, STAG2 or STAG3). (Gene Ontology, GO_0008278)

Genes (11):
- CDCA5 (cell division cycle associated 5)
- RAD21 (RAD21 cohesin complex component)
- RAD21L1 (RAD21 cohesin complex component like 1)
- REC8 (REC8 meiotic cohesin complex component)
- SGO1 (shugoshin 1)
- SGO2 (shugoshin 2)
- SMC1A (structural maintenance of chromosomes 1A)
- SMC1B (structural maintenance of chromosomes 1B)
- SMC3 (structural maintenance of chromosomes 3)
- STAG3 (STAG3 cohesin complex component)
- WAPL (WAPL cohesin release factor)

Link: http://amigo.geneontology.org/amigo/term/GO:0008278
